GO term: thiamine diphosphate biosynthetic process
Species: Xenopus tropicalis
Database: Gene Ontology annotations
Description: The chemical reactions and pathways resulting in the formation of thiamine diphosphate, a derivative of thiamine (vitamin B1) which acts as a coenzyme in a range of processes including the Krebs cycle.
Identifier: GO:0009229
Synonyms: thiamin diphosphate biosynthetic process; thiamin pyrophosphate biosynthesis; thiamin pyrophosphate biosynthetic process; thiamine diphosphate anabolism; thiamine diphosphate biosynthesis; thiamine diphosphate formation
Parent terms: is a thiamine diphosphate metabolic process; is a thiamine-containing compound biosynthetic process; is a organophosphate biosynthetic process
Aspect: biological process
Evidence codes: IBA biological aspect of ancestor; IEA electronic annotation

Genes annotated directly (1):
- tpk1 (thiamin pyrophosphokinase 1): acts upstream of or within, IEA | involved in, IBA
